# cfa-miR-6529

Organism: Canis lupus familiaris
Source: miRDB v6.0
Method: targets predicted by MirTarget, scored from 50 to 100; a score above 80 is most likely real

Predicted targets, score 80 to 90 (27):
CCNY NEXMIF ETV7 NRG3 GPHN ADAMTS6 VAMP7 RNF43 CNDP1 SEL1L TMEM225 RALGPS1 ZYG11B RBPJ LOC479185 CC2D2B ARRB1 NCAM1 GPC5 KDELR1 EBF2 TTL YTHDF3 GRTP1 STX18
UBL3 HMGCS1

Predicted targets, score 90 to 100 (9):
C5H11orf65, SPRY2, SURF4, ZNF518A, SP4, OPA3, XPO5, PDAP1, RSBN1

Transcript models since retired from RefSeq, score 80 or more (66):
XM_005641507, XM_005619492, XM_014108854, XM_005619498, XM_014108722, XM_014117785, XM_005619502, XM_014112716, XM_014108853, XM_014116703, XM_005628988, XM_005619497, XM_014108855, XM_014112652, XM_534988, XM_014118259, XM_005619493, XM_005624225, XM_005636503, XM_014122619, XM_014112651, XM_005619503, XM_005619500, XM_005635626, XM_005619491,
XM_005619494, XM_014111851, XM_014119427, XM_014115975, XM_014115976, XM_014108721, XM_014115971, XM_005633491, XM_014115973, XM_005618773, XM_014116111, XM_005624632, XM_014112653, XM_005619496, XM_005619495, XM_014108849, XM_014113186, XM_014115978, XM_014111856, XM_014115974, XM_014119261, XM_014108847, XM_014116701, XM_014116697, XM_005617441,
XM_014108846, XM_014108850, XM_849225, XM_014112650, XM_005624226, XM_005637761, XM_014112930, XM_003435266, XM_014108848, XM_014111857, XM_014108724, XM_014115972, XM_005616936, XM_014116700, XM_843128, XM_014108845
